# gamma-glutamyl carboxylase activity

Organism: Xenopus tropicalis
Source: Gene Ontology annotations
Aspect: molecular function
Evidence codes: IBA biological aspect of ancestor; IEA electronic annotation

Catalysis of the reaction: peptidyl-glutamate + reduced vitamin K + CO2 + O2 = peptidyl-gamma-carboxyglutamate + vitamin K epoxide.

Genes annotated directly (1):
- ggcx (gamma-glutamyl carboxylase): enables, IEA; IBA

Identifier: GO:0008488
Parent terms: is a carboxy-lyase activity
